Organism: Danio rerio
Source: Gene Ontology annotations
Aspect: cellular component
Evidence codes: IBA biological aspect of ancestor

Genes annotated directly (1):
- sycp1 (synaptonemal complex protein 1): is active in, IBA

GO term: transverse filament
A structural unit of the synaptonemal complex that spans the regions between the lateral elements and connects them.
Identifier: GO:0000802
Parent terms: is a cellular anatomical structure; part of synaptonemal complex
